riboflavin transmembrane transporter activity
Canis lupus familiaris, Gene Ontology annotations

Enables the transfer of riboflavin from one side of a membrane to the other. Riboflavin (vitamin B2) is a water-soluble B-complex vitamin, converted in the cell to FMN and FAD, cofactors required for the function of flavoproteins.

Identifier: GO:0032217
Parent terms: is a vitamin transmembrane transporter activity
Aspect: molecular function
Evidence codes: IBA biological aspect of ancestor; IEA electronic annotation

Genes annotated directly (5):
- ABCG2 (ATP binding cassette subfamily G member 2): enables, IEA
- RTBDN (retbindin): enables, IBA; IEA
- SLC22A14 (solute carrier family 22 member 14): enables, IEA
- SLC52A2 (solute carrier family 52 member 2): enables, IEA; IBA
- SLC52A3 (solute carrier family 52 member 3): enables, IEA; IBA
